Organism: Homo sapiens
Source: Gene Ontology annotations
Aspect: biological process
Evidence codes: IEA electronic annotation; IEP expression pattern; IMP mutant phenotype; ISS sequence or structural similarity; TAS traceable author statement

Genes annotated directly (12):
- MAP2 (microtubule associated protein 2): involved in, IEP PMID:20846339
- MAPT (microtubule associated protein tau): involved in, TAS (occurs in hippocampal granule cell) PMID:28386764
- NPY (neuropeptide Y): involved in, IEP PMID:20846339
- NTRK2 (neurotrophic receptor tyrosine kinase 2): involved in, ISS; IEA
- GBA2 (glucosylceramidase beta 2): involved in, IMP PMID:23332916
- PALS1 (protein associated with LIN7 1, MAGUK p55 family member): involved in, ISS; IEA
- BRINP1 (BMP/retinoic acid inducible neural specific 1): involved in, IEA
- ATP7A (ATPase copper transporting alpha): involved in, ISS
- TAOK1 (TAO kinase 1): involved in, IMP PMID:33565190; IEA
- NOVA2 (NOVA alternative splicing regulator 2): involved in, ISS; IEA
- FGF8 (fibroblast growth factor 8): involved in, IEA
- GABRB1 (gamma-aminobutyric acid type A receptor subunit beta1): involved in, IEA

Further genes annotated to more specific terms (44):
ADAT2 ADAT3 ARHGAP35 B4GALT5 B4GALT6 C12orf57 CHRNB2 DISC1 DRAXIN DRD1 DRD2 EPHA4 EPHB1 FGFR2 GLI2 KIFBP LHX6 LHX8 MYCBP2 NDNF NFIB NRP1 NRP2 OGDH PAFAH1B1
PHOX2B PLXNA1 PLXNA3 PRKCA PTEN RAPGEF2 ROBO1 ROBO2 SCN1B SCYL2 SEMA3E SLIT2 SPAST SPTBN4 SZT2 TSKU UQCRQ WNT5A ZMIZ1

GO term: central nervous system neuron development
The process whose specific outcome is the progression of a neuron whose cell body is located in the central nervous system, from initial commitment of the cell to a neuronal fate, to the fully functional differentiated neuron.
Identifier: GO:0021954
Parent terms: is a neuron development; part of central nervous system neuron differentiation
Child terms with annotated genes: forebrain neuron development (21); olfactory bulb interneuron development (4); central nervous system neuron axonogenesis (22)
